Organism: Homo sapiens
Source: MSigDB 2026.2.Hs, Human Phenotype Ontology

Members (96):
- CEP295 (centrosomal protein 295)
- ASNS (asparagine synthetase (glutamine-hydrolyzing))
- RTTN (rotatin)
- PDCD6IP (programmed cell death 6 interacting protein)
- GTPBP1 (GTP binding protein 1)
- CUL4B (cullin 4B)
- TMEM222 (transmembrane protein 222)
- FAM177A1 (family with sequence similarity 177 member A1)
- TUBB2A (tubulin beta 2A class IIa)
- CIT (citron rho-interacting serine/threonine kinase)
- INTS11 (integrator complex subunit 11)
- SMARCE1 (SWI/SNF related BAF chromatin remodeling complex subunit E1)
- STIL (STIL centriolar assembly protein)
- TRAIP (TRAF interacting protein)
- FEM1B (fem-1 homolog B)
- SNAPIN (SNAP associated protein)
- SMARCD1 (SWI/SNF related BAF chromatin remodeling complex subunit D1)
- WSB2 (WD repeat and SOCS box containing 2)
- SPOP (speckle type BTB/POZ protein)
- CASK (calcium/calmodulin dependent serine protein kinase)
- LRPPRC (leucine rich pentatricopeptide repeat containing)
- YRDC (yrdC N6-threonylcarbamoyltransferase domain containing)
- YWHAZ (tyrosine 3-monooxygenase/tryptophan 5-monooxygenase activation protein zeta)
- KIF11 (kinesin family member 11)
- NDE1 (nudE neurodevelopment protein 1)
- MAST1 (microtubule associated serine/threonine kinase 1)
- CSNK2A1 (casein kinase 2 alpha 1)
- GTPBP2 (GTP binding protein 2)
- LMNB2 (lamin B2)
- ZNF335 (zinc finger protein 335)
- SMPD4 (sphingomyelin phosphodiesterase 4)
- CDC40 (cell division cycle 40)
- CDK5RAP2 (CDK5 regulatory subunit associated protein 2)
- ZNF526 (zinc finger protein 526)
- DPF2 (double PHD fingers 2)
- ERCC1 (ERCC excision repair 1, endonuclease non-catalytic subunit)
- SMARCA4 (SWI/SNF related BAF chromatin remodeling complex subunit ATPase 4)
- GFM2 (GTP dependent ribosome recycling factor mitochondrial GFM2)
- GLS (glutaminase)
- SOX4 (SRY-box transcription factor 4)
- LMNB1 (lamin B1)
- OSGEP (O-sialoglycoprotein endopeptidase)
- GMNN (geminin DNA replication inhibitor)
- WDR62 (WD repeat domain 62)
- PPIL1 (peptidylprolyl isomerase like 1)
- ARID2 (AT-rich interaction domain 2)
- DONSON (DNA replication fork stabilization factor DONSON)
- VLDLR (very low density lipoprotein receptor)
- GTF3C3 (general transcription factor IIIC subunit 3)
- EXOC7 (exocyst complex component 7)
- GON4L (gon-4 like)
- CDK4 (cyclin dependent kinase 4)
- CLP1 (cleavage factor polyribonucleotide kinase subunit 1)
- PSAT1 (phosphoserine aminotransferase 1)
- DYNC1I2 (dynein cytoplasmic 1 intermediate chain 2)
- RNU12 (RNA, U12 small nuclear)
- TRAPPC12 (trafficking protein particle complex subunit 12)
- DCHS1 (dachsous cadherin-related 1)
- IER3IP1 (immediate early response 3 interacting protein 1)
- MPDZ (multiple PDZ domain crumbs cell polarity complex component)
- TUBB3 (tubulin beta 3 class III)
- XRCC4 (X-ray repair cross complementing 4)
- LIPT2 (lipoyl(octanoyl) transferase 2)
- TTC5 (tetratricopeptide repeat domain 5)
- SMARCC2 (SWI/SNF related BAF chromatin remodeling complex subunit C2)
- SON (SON DNA and RNA binding protein)
- C2CD3 (C2 domain containing 3 centriole elongation regulator)
- ARID1B (AT-rich interaction domain 1B)
- NSRP1 (nuclear speckle splicing regulatory protein 1)
- CDK6 (cyclin dependent kinase 6)
- PNKP (polynucleotide kinase 3'-phosphatase)
- STAMBP (STAM binding protein)
- ANKLE2 (ankyrin repeat and LEM domain containing 2)
- NDUFA6 (NADH:ubiquinone oxidoreductase subunit A6)
- PLK4 (polo like kinase 4)
- MED27 (mediator complex subunit 27)
- CENPE (centromere protein E)
- TSEN2 (tRNA splicing endonuclease subunit 2)
- POGZ (pogo transposable element derived with ZNF domain)
- TUBGCP6 (tubulin gamma complex component 6)
- PRKDC (protein kinase, DNA-activated, catalytic subunit)
- SOX11 (SRY-box transcription factor 11)
- FOXG1 (forkhead box G1)
- WWOX (WW domain containing oxidoreductase)
- KATNB1 (katanin regulatory subunit B1)
- QARS1 (glutaminyl-tRNA synthetase 1)
- COPB2 (coat protein complex I subunit beta 2)
- SMARCB1 (SWI/SNF related BAF chromatin remodeling complex subunit B1)
- ARID1A (AT-rich interaction domain 1A)
- CEP152 (centrosomal protein 152)
- ASPM (assembly factor for spindle microtubules)
- CRNKL1 (crooked neck pre-mRNA splicing factor 1)
- AHDC1 (AT-hook DNA binding motif containing 1)
- VRK1 (VRK serine/threonine kinase 1)
- KIF14 (kinesin family member 14)
- FKRP (fukutin related protein)

Gene set: HP_SIMPLIFIED_GYRAL_PATTERN
Simplified gyral pattern. An abnormality of the cerebral cortex with fewer gyri but with normal cortical thickness. This pattern is usually often associated with congenital microcephaly. [http://www.wikidata.org/entity/Q90573458, https://orcid.org/0000-0002-0736-9199, PMID:22427329]
Exact source: HP:0009879
